Organism: Rattus norvegicus
Source: Alliance of Genome Resources disease annotations
Evidence codes: IEA electronic annotation

Associated genes (1):
- Szt2 (SZT2 subunit of KICSTOR complex): implicated via orthology, IEA based on SZT2 (Hsa)

Disease: developmental and epileptic encephalopathy 18
A developmental and epileptic encephalopathy characterized by absence of developmental milestones, dysmorphic facial features, refractory seizures, and thick corpus callosum and persistent cavum septum pellucidum on brain imaging and that has material basis in homozygous or compound heterozygous mutation in the SZT2 gene on chromosome 1p34.
Identifier: DOID:0080413
Synonyms: DEE18; early infantile epileptic encephalopathy 18; EIEE18; SZT2-RELATED CONDITION; SZT2-RELATED DISORDERS
Parent terms: is a early infantile epileptic encephalopathy; is a autosomal recessive disease; is a developmental and epileptic encephalopathy
